Organism: Homo sapiens
Source: Harmonizome dataset ENCODE Transcription Factor Binding Site Profiles
Set type: transcription factor binding site profile
Association: gene-transcription factor binding site profile associations by binding of transcription factor near transcription start site of gene in cell line
Measurement: transcription factor DNA-binding by ChIP-seq

Genes (419):
ABT1, ACOX3, ACTB, ACTG1, ACTR3, ACYP2, ADPGK, AGPAT4, AKAP12, ALG10B, ALPK1, ANAPC15, ANAPC2, ANXA3, AREL1, ARHGAP1, ARHGAP42, ARPC4, ARPC4-TTLL3, ARPC5, ATF7IP, ATG4B, ATP9B, ATXN1L, B4GALT1,
BATF2, BCL10, BCL2L12, BDP1, BLOC1S5, BLOC1S5-TXNDC5, BOD1, C12orf57, C1D, C2CD5, C8orf33, CALHM5, CAPN13, CAPN2, CARF, CCDC59, CCNA2, CCNB1IP1, CDC23, CDCA5, CDK11A, CDK11B, CEACAM21, CENPQ, CENPW,
CFAP410, CFL1, CHLSN, CHMP1B, CHMP4B, CIDECP1, CLHC1, CLPTM1L, CMTR1, CNN2, COPS4, COPS8, COX16, COX19, CPPED1, CPSF4, CTBS, CTDP1, CTNNBIP1, CTNND1, CTU2, CWC25, CWF19L1, DAPK3, DCTN5,
DDAH1, DDX18, DDX28, DDX51, DEGS1, DEPP1, DET1, DGKH, DHDDS, DHX33, DIPK1A, DIPK2A, DLD, DNAH7, DNAJB4, DNAL4, DNM2, DNTTIP1, DPH1, DSC2, DUS2, DUSP2, DYNC2I1, DZANK1, E2F8,
EBF3, ECD, ECH1, EEF1B2, EGR1, EGR3, EGR4, EIF2B1, EIF2B3, EIF3H, ELL2, EMC3, EMC4, EMC7, ERCC5, ERG28, EXOC2, EXOSC9, EXTL2, FAM149B1, FAM32A, FAN1, FANCD2, FBXW2, FBXW9,
FCF1, FERMT2, FLJ13224, FLNA, FOS, FOSB, FOSL1, GABARAPL2, GADD45G, GATC, GBP2, GLIPR1, GLIPR2, GLOD4, GON4L, GPALPP1, GPATCH4, GPKOW, GPR183, GPR87, GRK6, GSTP1, GTF2H3, GUF1, H2AC11,
H2AC20, H2AC21, H2BC11, H2BC21, HAUS5, HDAC6, HEATR5A, HIKESHI, HMGXB4, HNRNPA1L2, HOMER1, HPF1, HPS4, HSP90B3P, HSPA12A, IDH3B, IFT74, ING4, IPO11, IRF3, ISG15, ISY1, ISY1-RAB43, ITGA2, ITGB6,
JUNB, KATNB1, KDM3A, KDM7A, KDSR, KIF16B, KLF7, KLHDC10, KRT19, LACTB, LDAF1, LDAH, LDB3, LIN54, LINC01011, LIX1L, LMCD1, LOC100270746, LOC100288842, LOC100289361, LOC100505658, LOC100505782, LOC645513, LOC646626, LOC728175,
LRP10, LRP12, LSMEM1, MAGED1, MAGOHB, MAP3K14, MAP3K7, MAPK14, MAPKAPK2, MAT1A, MBIP, MBNL1, MCL1, MED27, MED6, MED9, MEGF8, METTL25, MIR4426, MIR4505, MIR4727, MIR615, MIR638, MIRLET7A2, MMUT,
MOB3C, MORC3, MRM3, MRPL4, MTMR6, MTTP, MUL1, MUS81, MYH9, MYL12A, MYL9, MYO1E, N4BP1, NAF1, NDOR1, NDUFB6, NDUFS1, NDUFS5, NFX1, NOC4L, NPAS2, NPHP1, NR2F1, NR2F6, NR4A3,
NTS, NUBPL, NUFIP1, NUMB, NUP153, OFD1, OSBPL2, OSGIN2, PALB2, PARN, PCNP, PCOLCE2, PDCD5, PDCL3, PDLIM5, PET117, PEX14, PFKFB3, PGBD4, PIGG, PKNOX1, PLAA, PLOD1, POLA1, POLR3F,
POP4, PPBPP2, PPIL4, PPP1R37, PPP2R3B, PRDM4, PRPF31, PRUNE2, PSKH1, PSMD3, PSMG3, PTCD1, PTGR3, PTMS, PURB, PWP1, RAB11B, RAD18, RAD51AP2, RAET1K, RANBP6, RBM28, RBM42, RBSN, RFC1,
RIMOC1, RND3, RNF166, ROCK2, RPIA, RPL13AP20, RPL22, RPL23, RPL24, RPL32, RPS27A, RPS6KB2, RRM1, RSU1, RTF2, RWDD1, SBDS, SBDSP1, SEPTIN7P2, SF3B6, SHTN1, SINHCAF, SLC25A53, SLC30A7, SMU1,
SND1, SNORA21, SNORA7A, SNORD114-26, SNORD114-27, SNORD114-28, SNORD114-29, SNRPB2, SNRPC, SNX18, SOST, SP140L, SPRR2C, SPRYD4, SPTLC1, SRF, SRRD, SSNA1, SSU72, STEEP1, SUN2, SURF6, TADA3, TAF3, TAOK3,
TBC1D10B, TBCE, TBL3, TBX18, TCEA1, TCF7, TERC, TEX2, TFPT, THAP4, TICRR, TMEM165, TMEM167B, TMEM203, TNS4, TPM4, TRAPPC2, TRAPPC2B, TRIAP1, TRMT10A, TRMT10C, TRMT44, TRMT61B, TRUB1, TSHZ1,
TSLIG2, TSN, TSR2, TTC1, TTC9B, TTI2, TTLL5, TUBGCP6, TUFT1, TYW1, TYW1B, TYW2, U2AF1, U2SURP, UBALD1, UBE2T, UBR2, UFL1, ULBP1, VAMP4, VCL, VCPKMT, VPS13D, VPS72, VTRNA1-1,
WDR1, WDR12, WDR36, WDR74, WFDC3, WNT6, ZFPL1, ZFYVE1, ZNF26, ZNF268, ZNF408, ZNF547, ZNF548, ZNF585B, ZNF644, ZNF721, ZNHIT3, ZSWIM4, ZSWIM6

Gene set: SRF_HCT116_hg19_2
